GO Biological Process Annotations 2015
Organism: Homo sapiens
Source: Harmonizome

HEY2, ZFPM1 (tricuspid valve formation; The developmental process pertaining to the initial formation of the tricuspid valve from unspecified parts. This process begins with the specific processes that contribute to the appearance of the discrete structure and ends when the structural rudiment is recognizable. (Gene Ontology, GO_0003195))
XBP1 (positive regulation of lactation; Any process that activates or increases the frequency, rate or extent of lactation. (Gene Ontology, GO_1903489))
PDXP (pyridoxal phosphate catabolic process; The chemical reactions and pathways resulting in the breakdown of pyridoxal phosphate, pyridoxal phosphorylated at the hydroxymethyl group of C-5, the active form of vitamin B6. (Gene Ontology, GO_0032361))
FOXC2, NANOG, SMAD1, WNT3A (mesodermal cell fate commitment; The cell differentiation process that results in commitment of a cell to become part of the mesoderm. (Gene Ontology, GO_0001710))
MLH1 (meiotic spindle midzone assembly; The formation of the spindle midzone, the area in the center of the spindle where the spindle microtubules from opposite poles overlap, as a part of the process of meiosis. (Gene Ontology, GO_0051257))
ADORA1, RIPK1 (regulation of nucleoside transport; Any process that modulates the frequency, rate or extent of the directed movement of a nucleoside into, out of or within a cell, or between cells, by means of some agent such as a transporter or pore. (Gene Ontology, GO_0032242))
AKR1C1, AKR1C2, AKR1C3, AKR1C4 (response to jasmonic acid; Any process that results in a change in state or activity of a cell or an organism (in terms of movement, secretion, enzyme production, gene expression, etc.) as a result of a jasmonic acid stimulus. (Gene Ontology, GO_0009753))
B3GAT3, CSGALNACT1, CSGALNACT2 (dermatan sulfate proteoglycan biosynthetic process; The chemical reactions and pathways resulting in the formation of dermatan sulfate proteoglycan, any glycoprotein whose glycosaminoglycan units are dermatan sulfate (chondroitin sulfate B). Dermatan sulfate is a glycosaminoglycan with repeats consisting of beta-(1,4)-linked L-iduronyl-beta-(1,3)-N-acetyl-D-galactosamine 4-sulfate units. (Gene Ontology, GO_0050651))
APAF1, EME1, FBH1, MUS81, SLX4 (response to cell cycle checkpoint signaling; A cell cycle process, downstream of cell cycle checkpoint signaling, that delays or stops progression through the cell cycle and allows deficiencies and defects to be resolved. (Gene Ontology, GO_0072396))
GALP, SIRT1 (behavioral response to starvation; Any process that results in a change in the behavior of an organism as a result of deprivation of nourishment. (Gene Ontology, GO_0042595))
ENC1, KEAP1, NFE2L2, PSME4 (proteasomal ubiquitin-independent protein catabolic process; The chemical reactions and pathways resulting in the breakdown of a protein or peptide by hydrolysis of its peptide bonds that is mediated by the proteasome but do not involve ubiquitin. (Gene Ontology, GO_0010499))
DKK1, MESP1, WNT3A (regulation of heart induction; Any process that modulates the rate, frequency, or extent of heart induction. Heart induction is the close range interaction between mesoderm and endoderm or ectoderm that causes cells to change their fates and specify the development of the heart. (Gene Ontology, GO_0090381))
CUL3, ESRRB, NODAL (trophectodermal cellular morphogenesis; The morphogenesis of trophectoderm cells. (Gene Ontology, GO_0001831))
SLC7A2 (l-arginine import into cell; The directed movement of L-arginine from outside of a cell into the cytoplasmic compartment. This may occur via transport across the plasma membrane or via endocytosis. (Gene Ontology, GO_1902765))
CEBPG, ID2, MB, RB1, SP1, SP3 (enucleate erythrocyte differentiation; The process in which a myeloid precursor cell acquires specialized features of an erythrocyte without a nucleus. An example of this process is found in Mus musculus. (Gene Ontology, GO_0043353))
DHPS, PAOX, SAT1, SAT2, SMOX (polyamine catabolic process; The chemical reactions and pathways resulting in the breakdown of polyamines, any organic compound containing two or more amino groups. (Gene Ontology, GO_0006598))
CA2, SLC26A6 (positive regulation of oligopeptide transport; Any process that activates or increases the frequency, rate or extent of oligopeptide transport. (Gene Ontology, GO_2000878))
HID1, MYDGF (response to brefeldin a; Any process that results in a change in state or activity of a cell or an organism (in terms of movement, secretion, enzyme production, gene expression, etc.) as a result of a brefeldin A stimulus. (Gene Ontology, GO_0031001))
SLITRK6 (linear vestibuloocular reflex; A vestibular reflex by which a response to a linear acceleration stimulus begins with an afferent nerve impulse from a receptor in the otolith and ends with the compensatory action of eye muscles. Signaling never reaches a level of consciousness. (Gene Ontology, GO_0060007))
DLL1, DLL3, LFNG, NOTCH1, PBX3 (compartment pattern specification; The regionalization process in which embryonic segments are divided into compartments that will result in differences in cell differentiation. (Gene Ontology, GO_0007386))
PAOX, SMOX (spermine catabolic process; The chemical reactions and pathways resulting in the breakdown of spermine, a polybasic amine found in human sperm, in ribosomes and in some viruses and involved in nucleic acid packaging. (Gene Ontology, GO_0046208))
RFT1 (glycolipid translocation; The translocation, or flipping, of glycolipid molecules from one monolayer of a membrane bilayer to the opposite monolayer. (Gene Ontology, GO_0034203))
BMPR1B, EREG (ovarian cumulus expansion; Increase in size of the cumulus surrounding the oocyte including change in morphology due to proliferation and dispersion of cumulus cells. (Gene Ontology, GO_0001550))
COX10, COX15 (heme a biosynthetic process; The chemical reactions and pathways resulting in the formation of heme a, a derivative of heme found in cytochrome aa3. (Gene Ontology, GO_0006784))
PHOX2A (trochlear nerve formation; The process that gives rise to the trochlear nerve. This process pertains to the initial formation of a structure from unspecified parts. The trochlear nerve is a motor nerve and is the only cranial nerve to exit the brain dorsally. The trochlear nerve innervates the superior oblique muscle. (Gene Ontology, GO_0021642))
PER2, SEPTIN2, TNF (regulation of l-glutamate transport; Any process that modulates the frequency, rate or extent of L-glutamate transport. (Gene Ontology, GO_0002036))
ADRA2B, CHRM3, MAP2K1, P2RX1 (regulation of vascular smooth muscle contraction; Any process that increases the frequency, rate or extent of vascular smooth muscle contraction. (Gene Ontology, GO_0003056))
SLC7A10 (d-alanine transport; The directed movement of D-alanine, the D-enantiomer of 2-aminopropanoic acid, into, out of or within a cell, or between cells, by means of some agent such as a transporter or pore. (Gene Ontology, GO_0042941))
SLC22A5 (sodium-dependent organic cation transport; The directed, sodium-dependent, movement of organic cations into, out of or within a cell, or between cells, by means of some agent such as a transporter or pore. (Gene Ontology, GO_0070715))
CD300A (negative regulation of phagocytosis, engulfment; Any process that stops, prevents, or reduces the frequency, rate or extent of the internalization of bacteria, immune complexes and other particulate matter or of an apoptotic cell by phagocytosis. (Gene Ontology, GO_0060101))
